Organism: Homo sapiens
Source: Enrichr library PFOCR Pathways 2023
Set type: genes read from a pathway figure of a published paper
Resource: https://pfocr.wikipathways.org/

Genes (18):
- C2 (complement C2)
- CYLD (CYLD lysine 63 deubiquitinase)
- HDAC6 (histone deacetylase 6)
- IRF3 (interferon regulatory factor 3)
- MARCHF5 (membrane associated ring-CH-type finger 5)
- MAVS (mitochondrial antiviral signaling protein)
- MEX3C (mex-3 RNA binding family member C)
- RIOK3 (RIO kinase 3)
- RNF122 (ring finger protein 122)
- RNF125 (ring finger protein 125)
- RNF5 (ring finger protein 5)
- TBK1 (TANK binding kinase 1)
- TRIM25 (tripartite motif containing 25)
- TRIM4 (tripartite motif containing 4)
- USP15 (ubiquitin specific peptidase 15)
- USP21 (ubiquitin specific peptidase 21)
- USP3 (ubiquitin specific peptidase 3)
- USP4 (ubiquitin specific peptidase 4)

Gene set: PMC5580928 F1
Study: PMC5580928
